# WDR5 (WD repeat domain 5) (part 2 of 3)

Organism: Homo sapiens
Source: TFLink, small- and large-scale evidence

Targets, continued:
H1-10, H1-2, H1-4, H2AC11, H2AC12, H2AC20, H2AJ, H2AX, H2AZ1, H2AZ2, H2BC11, H2BC12, H2BC18, H2BC21, H2BC26, H2BC4, H3-3A, H3C1, H4C1, H6PD, HABP4, HACD2, HACD3, HACE1, HACL1,
HADH, HADHA, HADHB, HAGH, HAGHL, HAP1, HAPLN4, HAPSTR1, HARBI1, HAT1, HAUS2, HAUS3, HAUS4, HAUS6, HAUS8, HAVCR2, HBP1, HBQ1, HBS1L, HCFC1R1, HCFC2, HCRTR1, HDAC1, HDAC11, HDAC2,
HDAC3, HDAC4, HDAC5, HDAC8, HDAC9, HDDC3, HDGF, HDGFL2, HDHD5, HDIP1, HDLBP, HEATR3, HEATR5A, HEATR5B, HEATR6, HEBP2, HECTD1, HECTD3, HECTD4, HELQ, HELZ2, HEMK1, HEMK2, HENMT1, HERC1,
HERC3, HERC4, HERC5, HERPUD1, HERPUD2, HES1, HES4, HES6, HEXA, HEXD, HEXIM1, HEXIM2, HEY1, HEY2, HGH1, HGS, HGSNAT, HHEX, HIBADH, HID1, HIF1AN, HIF3A, HIGD1A, HIKESHI, HILPDA,
HINFP, HINT1, HINT2, HINT3, HIP1R, HIPK1, HIPK2, HIPK3, HIRA, HIRIP3, HIVEP1, HIVEP3, HJURP, HK1, HLA-DMA, HLCS, HLF, HLTF, HM13, HMBOX1, HMBS, HMG20A, HMG20B, HMGA1, HMGB1,
HMGB2, HMGB3, HMGCL, HMGCR, HMGCS1, HMGN1, HMGN2, HMGN3, HMGN4, HMGN5, HMMR, HMOX2, HMSD, HMX3, HNRNPA0, HNRNPA1, HNRNPA3, HNRNPAB, HNRNPC, HNRNPD, HNRNPDL, HNRNPF, HNRNPH1, HNRNPH2, HNRNPH3,
HNRNPK, HNRNPL, HNRNPLL, HNRNPM, HNRNPR, HNRNPU, HNRNPUL1, HNRNPUL2, HNRNPUL2-BSCL2, HOMER2, HOMER3, HOMEZ, HOOK2, HORMAD1, HOXB7, HOXB9, HOXC13, HOXC9, HP1BP3, HPCAL1, HPCAL4, HPF1, HPN, HPS1, HPS4,
HPS5, HRAS, HRH3, HROB, HS2ST1, HS3ST3B1, HSCB, HSD11B1L, HSD11B2, HSD17B11, HSD17B4, HSD17B6, HSDL1, HSF1, HSF2, HSF2BP, HSF4, HSP90AA1, HSP90AB1, HSP90B1, HSPA12A, HSPA13, HSPA14, HSPA1A, HSPA1B,
HSPA1L, HSPA2, HSPA4, HSPA4L, HSPA5, HSPA9, HSPB6, HSPB9, HSPBAP1, HSPBP1, HTATIP2, HTD2, HTRA2, HTT, HUS1, HUWE1, HYCC1, HYCC2, HYKK, HYLS1, IAH1, IARS1, IBA57, IBTK, ICAM1,
ICAM5, ICE2, ID2, IDE, IDH1, IDH2, IDH3B, IDI1, IDS, IDUA, IER2, IER3IP1, IER5, IER5L, IFI27L1, IFIT5, IFNAR1, IFRD1, IFRD2, IFT140, IFT172, IFT20, IFT27, IFT38, IFT43,
IFT56, IFT70A, IFT70B, IFT80, IFTAP, IGDCC4, IGF2BP2, IGF2BP3, IGF2R, IGFL4, IGFLR1, IGHD3-10, IGHD3-9, IGHMBP2, IGHV3-16, IGLC1, IGLV3-19, IGLV3-21, IGLV7-46, IGSF6, IGSF9, IGSF9B, IK, IKBKB, IKZF3,
IKZF4, IKZF5, IL10RA, IL10RB, IL11RA, IL12B, IL15RA, IL17D, IL17RA, IL17RC, IL1R2, IL23A, IL4I1, IL4R, IL5, IL5RA, IL6, IL6ST, ILF3, ILK, ILKAP, IMMP1L, IMMP2L, IMMT, IMP4,
IMPA1, IMPA2, IMPACT, IMPDH2, INAFM1, INAFM2, INCA1, INCENP, INF2, ING1, ING2, ING3, ING4, INHBE, INIP, INKA1, INKA2, INO80, INO80B, INO80B-WBP1, INO80C, INO80E, INPP5A, INPP5B, INPP5F,
INPP5K, INPPL1, INSIG1, INSR, INTS1, INTS10, INTS11, INTS12, INTS13, INTS14, INTS3, INTS4, INTS5, INTS6, INTS7, INTS9, INTU, IP6K1, IPMK, IPO11, IPO13, IPO4, IPO7, IPO8, IPPK,
IQANK1, IQCC, IQCH, IQCK, IQSEC1, IRAK1BP1, IREB2, IRF1, IRF2, IRF2BP2, IRF5, IRF6, IRF7, IRF8, IRGQ, ISCA1, ISCA2, ISCU, ISG15, ISG20, ISG20L2, ISLR2, ISOC2, IST1, ISY1,
ISYNA1, ITFG2, ITGA3, ITGA4, ITGA7, ITGAE, ITGAV, ITGB1, ITGB1BP1, ITGB3BP, ITGB4, ITK, ITM2B, ITPA, ITPKC, ITPR1, ITPR3, ITPRID2, ITPRIP, ITSN1, ITSN2, IVD, IVNS1ABP, IZUMO1, JADE1,
JADE3, JAK3, JAKMIP1, JDP2, JKAMP, JMJD1C, JMJD4, JMJD6, JMJD8, JOSD2, JPT1, JPT2, JRK, JRKL, JSRP1, JTB, JUNB, JUND, JUP, KANK1, KANK2, KANK3, KANSL1, KANSL1L, KANSL2,
KANSL3, KARS1, KASH5, KAT14, KAT2A, KAT5, KAT6A, KAT6B, KAT7, KAT8, KATNA1, KATNAL1, KATNAL2, KATNB1, KATNIP, KAZALD1, KBTBD11, KBTBD2, KBTBD3, KBTBD4, KBTBD7, KCMF1, KCNAB2, KCNC3, KCNG1,
KCNH1, KCNH2, KCNH4, KCNIP1, KCNIP3, KCNJ12, KCNJ8, KCNK5, KCNK6, KCNQ4, KCTD10, KCTD13, KCTD15, KCTD18, KCTD19, KCTD2, KCTD20, KCTD21, KCTD5, KCTD7, KCTD9, KDELR1, KDELR2, KDELR3, KDF1,
KDM1A, KDM3A, KDM4A, KDM4B, KDM4C, KDM4D, KDM5A, KDM5B, KDM5C, KDM6A, KDM6B, KDM7A, KDM8, KDSR, KEAP1, KHDC4, KHDRBS1, KHDRBS2, KHDRBS3, KHK, KHNYN, KHSRP, KIAA0232, KIAA0319L, KIAA0513,
KIAA0753, KIAA0825, KIAA1143, KIAA1191, KIAA1328, KIAA1586, KIAA1958, KIAA2013, KICS2, KIDINS220, KIF14, KIF15, KIF16B, KIF18A, KIF18B, KIF1B, KIF1C, KIF21A, KIF22, KIF23, KIF2A, KIF3A, KIF5B, KIF9, KIFAP3,
KIFBP, KIFC1, KIFC2, KIFC3, KIN, KIZ, KLC1, KLC4, KLF1, KLF11, KLF5, KLF6, KLF7, KLHDC1, KLHDC10, KLHDC2, KLHDC3, KLHDC4, KLHDC8B, KLHL11, KLHL12, KLHL17, KLHL18, KLHL20, KLHL21,
KLHL22, KLHL24, KLHL25, KLHL26, KLHL27, KLHL35, KLHL36, KLHL42, KLHL6, KLHL7, KLHL8, KLK2, KLLN, KLRG1, KLRK1, KMT2A, KMT2B, KMT2C, KMT2D, KMT2E, KMT5A, KMT5B, KMT5C, KNCN, KNOP1,
KNSTRN, KNTC1, KPNA2, KPNA4, KPNA6, KPNB1, KPTN, KRABD2, KRABD5, KRI1, KRR1, KRT18, KRT8, KRT80, KRTAP2-3, KRTAP2-4, KSR2, KYAT1, L2HGDH, L3HYPDH, L3MBTL2, L3MBTL3, LACC1, LACTB2, LAMA5,
LAMB3, LAMC1, LAMP1, LAMTOR1, LAMTOR2, LAMTOR4, LAMTOR5, LANCL2, LAP3, LARGE2, LARP1, LARP1B, LARP4B, LARP7, LARS1, LARS2, LAS1L, LASP1, LATS1, LATS2, LBHD1, LBR, LCA5, LCA5L, LCLAT1,
LCMT1, LCOR, LCORL, LCP1, LDAH, LDB1, LDHB, LDLR, LDLRAD4, LDLRAP1, LEF1, LEKR1, LEMD2, LEMD3, LENG1, LENG8, LEPROTL1, LETM1, LETM2, LFNG, LGALS8, LGMN, LHPP, LHX6, LIAS,
LIAT1, LIG1, LIG4, LILRA4, LIMA1, LIMD1, LIMD2, LIMS1, LIN37, LIN52, LIN7B, LIN7C, LIN9, LIPA, LIPG, LIPH, LIPT1, LIPT2, LITAF, LIX1L, LLGL2, LMAN1, LMAN2, LMAN2L, LMBR1,
LMBR1L, LMBRD2, LMCD1, LMF2, LMLN, LMNA, LMNB1, LMNTD2, LMO2, LMO4, LMOD1, LMTK2, LMTK3, LNP1, LNPK, LNX2, LOC730098, LONP1, LONP2, LONRF3, LPAR6, LPCAT1, LPCAT3, LPCAT4, LPIN2,
LPIN3, LPP, LPXN, LRBA, LRCH3, LRCH4, LRFN4, LRGUK, LRIF1, LRIG2, LRP12, LRP2BP, LRP3, LRP5, LRP6, LRPAP1, LRPPRC, LRRC14, LRRC23, LRRC27, LRRC28, LRRC37A3, LRRC37B, LRRC40, LRRC41,
LRRC45, LRRC47, LRRC49, LRRC56, LRRC57, LRRC59, LRRC61, LRRC63, LRRC71, LRRC74B, LRRC8A, LRRC8B, LRRC8C, LRRC8D, LRRFIP2, LRSAM1, LRWD1, LSG1, LSM1, LSM14A, LSM2, LSM4, LSM7, LSM8, LSR,
LSS, LTA4H, LTAP1, LTB4R, LTBP3, LTBR, LTN1, LTO1, LTV1, LUC7L, LUC7L2, LUC7L3, LUZP1, LY75, LYL1, LYPD4, LYPLA1, LYPLAL1, LYRM4, LYRM9, LYSET, LYSMD1, LYSMD2, LYST, LZIC,
LZTFL1, LZTR1, LZTS3, M6PR, MACC1, MACIR, MACO1, MACROD1, MACROD2, MACROH2A1, MAD1L1, MAD2L1, MAD2L1BP, MAD2L2, MADCAM1, MADD, MAEA, MAF1, MAFA, MAFB, MAFG, MAG, MAGED2, MAGI1, MAGI3,
MAGOH, MAGT1, MAIP1, MAJIN, MAK16, MALSU1, MAML1, MAML3, MAN1A1, MAN1A2, MAN1B1, MAN2A1, MAN2A2, MAN2B1, MAN2B2, MAN2C1, MANBA, MANBAL, MANF, MANSC1, MAP1LC3B, MAP1S, MAP2K1, MAP2K2, MAP2K3,
MAP2K5, MAP2K7, MAP3K10, MAP3K11, MAP3K14, MAP3K3, MAP3K4, MAP3K6, MAP3K7, MAP3K9, MAP4, MAP4K1, MAP4K3, MAP4K4, MAP7D1, MAP9, MAPDA, MAPK1, MAPK6, MAPK7, MAPK8, MAPK8IP3, MAPK9, MAPKAP1, MAPKAPK3,
MAPKAPK5, MAPKBP1, MAPRE1, MAPRE2, MAPT, MARCHF2, MARCHF3, MARCHF6, MARCHF8, MARK3, MARK4, MARS1, MARS2, MARVELD1, MASP2, MAST2, MAST4, MASTL, MAT2A, MAT2B, MATCAP1, MATCAP2, MATR3, MAX, MAZ,
MBD3, MBD4, MBD6, MBIP, MBLAC1, MBLAC2, MBNL1, MBOAT1, MBOAT2, MBOAT7, MBP, MBTD1, MBTPS1, MBTPS2, MCAT, MCCC1, MCEE, MCF2L, MCF2L2, MCFD2, MCM3AP, MCM4, MCM5, MCM6, MCM7,
MCM9, MCMBP, MCOLN1, MCPH1, MCRIP1, MCRIP2, MCRS1, MCTP2, MCU, MDC1, MDFIC, MDH1, MDH1B, MDH2, MDK, MDM2, MDM4, MDN1, MDP1, ME2, MEA1, MEAF6, MEAK7, MECP2, MECR,
MED1, MED11, MED13, MED13L, MED15, MED16, MED17, MED19, MED20, MED21, MED22, MED23, MED24, MED25, MED26, MED28, MED29, MED30, MED4, MED7, MED8, MED9, MEF2A, MEF2B, MEF2C,
MEF2D, MEGF11, MEGF8, MEGF9, MEI1, MEIOB, MEMO1, MEN1, MEPCE, MESD, MESP1, METAP1D, METRN, METRNL, METTL1, METTL13, METTL14, METTL15, METTL16, METTL17, METTL23, METTL25, METTL25B, METTL26, METTL2B,
METTL3, METTL4, METTL5, METTL6, METTL8, METTL9, MEX3A, MEX3C, MEX3D, MFAP1, MFAP3, MFF, MFN1, MFN2, MFSD1, MFSD11, MFSD12, MFSD2A, MFSD8, MGA, MGAT1, MGAT2, MGAT3, MGAT4B, MGAT5,
MGME1, MGRN1, MGST3, MIA3, MIB1, MIB2, MICAL2, MICAL3, MICALL2, MICB, MICOS10, MICOS10-NBL1, MICOS13, MICU2, MICU3, MIDEAS, MIDN, MIEF2, MIEN1, MIER2, MIF, MIF4GD, MIGA2, MIIP, MILR1,
MIMS1, MINDY2, MINDY3, MINK1, MINPP1, MIPEP, MIR9-1HG, MIS12, MIS18A, MIS18BP1, MISFA, MITD1, MITF, MKKS, MKLN1, MKNK1, MKNK2, MKRN1, MKRN2, MKRN3, MLEC, MLF1, MLF2, MLH1, MLH3,
MLLT1, MLLT10, MLPH, MLST8, MLX, MLXIP, MLXIPL, MLYCD, MMAB, MMACHC, MMADHC, MMD, MMEL1, MMP14, MMP17, MMS19, MMS22L, MMUT, MNAT1, MNMIP1, MNS1, MOAP1, MOB3B, MOB3C, MOB4,
MOCOS, MOCS2, MOGS, MOK, MON1A, MON1B, MON2, MORC2, MORC3, MORF4L1, MORF4L2, MORN1, MORN2, MORN4, MORN5, MOSPD2, MOSPD3, MOV10, MOV10L1, MPC1, MPC2, MPDU1, MPG, MPHOSPH10, MPHOSPH6,
MPHOSPH8, MPHOSPH9, MPI, MPLKIP, MPND, MPP2, MPPE1, MPRIP, MPST, MPV17, MPV17L, MPV17L2, MPZL1, MRAS, MRE11, MRFAP1, MRI1, MRM1, MRM2, MRM3, MRNIP, MROH1, MROH8, MRPL1, MRPL11,
MRPL12, MRPL13, MRPL14, MRPL15, MRPL18, MRPL19, MRPL2, MRPL20, MRPL21, MRPL22, MRPL24, MRPL27, MRPL28, MRPL3, MRPL30, MRPL32, MRPL33, MRPL36, MRPL37, MRPL38, MRPL39, MRPL4, MRPL40, MRPL42, MRPL43,
MRPL44, MRPL45, MRPL47, MRPL48, MRPL49, MRPL50, MRPL51, MRPL54, MRPL55, MRPL9, MRPS12, MRPS14, MRPS15, MRPS16, MRPS17, MRPS18B, MRPS18C, MRPS2, MRPS23, MRPS25, MRPS27, MRPS28, MRPS30, MRPS31, MRPS33,
MRPS34, MRPS5, MRPS7, MRRF, MRS2, MRTFA, MRTFB, MRTO4, MSANTD2, MSANTD3, MSANTD4, MSH2, MSH3, MSH5, MSH6, MSL2, MSL3, MSMO1, MSRB1, MST1, MSTO1, MSX1, MT-CYB, MT-ND1, MT-ND3,
MT-ND4, MT-ND4L, MT-ND6, MT1G, MT1H, MT1X, MTA2, MTBP, MTCH1, MTCH2, MTCL1, MTCL2, MTDH, MTERF1, MTERF2, MTERF3, MTERF4, MTF1, MTF2, MTFMT, MTFR1, MTFR1L, MTFR2, MTG1, MTG2,
MTHFD1, MTHFD1L, MTHFD2, MTHFR, MTHFS, MTHFSD, MTIF2, MTIF3, MTLN, MTM1, MTMR10, MTMR12, MTMR14, MTMR2, MTMR4, MTMR9, MTOR, MTPN, MTR, MTRES1, MTREX, MTRFR, MTRNR2L8, MTRR, MTSS2,
MTUS1, MTX1, MTX2, MUC1, MUC13, MUC19, MUL1, MUS81, MUTYH, MVB12A, MVD, MVK, MXD1, MXD3, MXD4, MXRA8, MYADM, MYBBP1A, MYBL2, MYBPC2, MYC, MYCBP, MYCBP2, MYDGF, MYH10,
MYH14, MYH9, MYL11, MYL12A, MYL12B, MYL5, MYL6B, MYLIP, MYNN, MYO10, MYO18A, MYO19, MYO1E, MYO9A, MYO9B, MYOM2, MYORG, MYPOP, MZF1, MZT2A, MZT2B, N4BP1, N4BP2, N4BP2L1, N4BP3,
NAA25, NAA38, NAA40, NAA50, NAA60, NAB2, NABP1, NABP2, NACA, NACC1, NADK, NADK2, NAE1, NAF1, NAGA, NAGK, NAGLU, NAGPA, NAIF1, NANOS1, NANP, NAPA, NAPB, NAPEPLD, NAPG,
NAPRT, NARF, NARS1, NASP, NAT10, NAT9, NATD1, NAV2, NAXD, NAXE, NBAS, NBN, NBPF1, NBPF11, NBPF15, NBR1, NCALD, NCAPD2, NCAPD3, NCAPG, NCAPG2, NCAPH2, NCBP2, NCBP2AS2, NCBP3,
NCDN, NCEH1, NCK1, NCK2, NCKAP1, NCKAP1L, NCKIPSD, NCOA1, NCOA2, NCOA3, NCOA6, NCOA7, NCOR1, NCSTN, NDC1, NDC80, NDE1, NDEL1, NDFIP1, NDNF, NDOR1, NDRG1, NDRG2, NDST1, NDUFA10,
NDUFA11, NDUFA12, NDUFA13, NDUFA2, NDUFA3, NDUFA6, NDUFA7, NDUFA8, NDUFA9, NDUFAB1, NDUFAF1, NDUFAF3, NDUFAF4, NDUFAF5, NDUFAF6, NDUFAF7, NDUFAF8, NDUFB1, NDUFB11, NDUFB2, NDUFB3, NDUFB5, NDUFB6, NDUFB7, NDUFB8,
NDUFB9, NDUFC1, NDUFC2, NDUFC2-KCTD14, NDUFS1, NDUFS2, NDUFS3, NDUFS6, NDUFS7, NDUFS8, NDUFV2, NDUFV3, NECAB2, NECAB3, NECAP2, NEDD1, NEDD8, NEDD8-MDP1, NEK10, NEK2, NEK7, NEK9, NELFA, NELFCD, NELFE,
NEMP1, NEMP2, NENF, NET1, NETO2, NEU1, NEURL2, NF1, NF2, NFAT5, NFATC1, NFATC2IP, NFATC3, NFE2L1, NFE2L2, NFE2L3, NFIB, NFKB1, NFKB2, NFKBIA, NFKBIB, NFKBIE, NFKBIL1, NFS1, NFX1,
NFXL1, NFYA, NFYB, NFYC, NGDN, NGLY1, NGRN, NHERF1, NHLRC2, NHLRC3, NHSL3, NIBAN1, NIBAN2, NIBAN3, NINJ1, NIP7, NIPA2, NIPAL2, NIPAL3, NIPBL, NIPSNAP2, NIT1, NKAIN1, NKAIN2, NKAIN4,
NKAP, NKAPD1, NKIRAS1, NKIRAS2, NKPD1, NKRF, NKTR, NKX3-1, NLE1, NLGN2, NLK, NLN, NLRP2, NLRX1, NME1, NME2, NME3, NME4, NME6, NMI, NMNAT1, NMNAT3, NMRAL1, NMRK1, NMT1,
NNT, NOA1, NOB1, NOC2L, NOC3L, NOC4L, NOCT, NOD1, NOL10, NOL12, NOL6, NOL7, NOL8, NOL9, NOLC1, NOM1, NONO, NOP10, NOP14, NOP16, NOP53, NOP56, NOP58, NOPCHAP1, NOS1AP,
NOS3, NOSIP, NOTCH1, NOVA1, NOXA1, NOXO1, NPC1, NPC2, NPHP4, NPHS1, NPIPB2, NPL, NPLOC4, NPM1, NPM2, NPRL2, NPRL3, NPTN, NPW, NQO1, NR1D1, NR1D2, NR1H2, NR1H3, NR2C1,
NR2C2, NR2C2AP, NR3C1, NR3C2, NR4A2, NR6A1, NRARP, NRAS, NRBF2, NRBP1, NRDC, NRDE2, NREP, NRF1, NRIP1, NRIP3, NRL, NRM, NRSN2, NRXN2, NSA2, NSD1, NSD2, NSD3, NSDHL,
NSFL1C, NSL1, NSMAF, NSMCE1, NSMCE2, NSMCE3, NSMCE4A, NSMF, NSRP1, NSUN2, NSUN4, NSUN5, NSUN6, NT5C, NT5C2, NT5C3A, NT5C3B, NT5DC1, NT5DC2, NT5M, NTAN1, NTAQ1, NTHL1, NTMT1, NTPCR,
NTRK2, NUB1, NUBP1, NUBP2, NUBPL, NUCB1, NUCB2, NUCKS1, NUCLEOLIN, NUDC, NUDCD1, NUDCD2, NUDCD3, NUDT1, NUDT13, NUDT14, NUDT16, NUDT17, NUDT18, NUDT21, NUDT22, NUDT3, NUDT5, NUDT6, NUDT9,
NUF2, NUFIP2, NUMB, NUMBL, NUP107, NUP133, NUP153, NUP155, NUP160, NUP188, NUP205, NUP214, NUP37, NUP42, NUP43, NUP50, NUP54, NUP58, NUP62, NUP85, NUP88, NUP93, NUP98, NUSAP1, NUTM1,
NVL, NXF1, NXPE3, NXT1, NXT2, OARD1, OASL, OAT, OAZ1, OAZ2, OAZ3, OCA2, OCEL1, OCIAD1, ODAD1, ODAD3, ODAD4, ODC1, ODR4, OFD1, OGDHL, OGFOD1, OGFOD3, OGFR, OGFRL1,
OGT, OIP5, OLA1, ONECUT2, OPA1, OPALIN, OPN3, OPRL1, OR1J4, OR6C74, OR8H2, OR8U1, ORAI1, ORAI3, ORC1, ORC2, ORC3, ORC4, ORC5, ORC6, ORMDL1, ORMDL2, ORMDL3, OS9, OSBPL1A,
OSBPL2, OSBPL3, OSBPL8, OSBPL9, OSCAR, OSCP1, OSGEP, OSGEPL1, OSGIN2, OSR2, OSTF1, OSTM1, OTOP2, OTUB1, OTUB2, OTUD1, OTUD3, OTUD4, OTUD5, OTUD6B, OTUD7B, OTULINL, OTX1, OXLD1, OXR1,
OXSM, OXSR1, P2RX4, P2RX6, P3H1, P3H2, P3H4, P4HA1, P4HA2, P4HB, PA2G4, PAAF1, PAAT, PABIR1, PABIR2, PABPC1, PABPC4, PABPN1, PACC1, PACRG, PACS2, PACSIN2, PADI2, PAF1, PAFAH1B1,
PAFAH1B2, PAFAH1B3, PAFAH2, PAGE1, PAICS, PAIP1, PAIP2, PAIP2B, PAK1IP1, PAK4, PAK6, PALB2, PALLD, PAM16, PAN2, PAN3, PANK1, PANK2, PANK3, PANK4, PANX1, PAPOLA, PAPSS1, PAQR8, PARD3B,
PARD6A, PARD6B, PARK7, PARL, PARN, PARP1, PARP10, PARP12, PARP3, PARP6, PARPBP, PARS2, PARVG, PASK, PATL1, PATZ1, PAX3, PAX9, PAXBP1, PAXIP1, PAXX, PBK, PBXIP1, PC, PCBP1,
PCBP2, PCCA, PCCB, PCDH10, PCED1A, PCF11, PCGF1, PCGF3, PCGF6, PCID2, PCIF1, PCLAF, PCMT1, PCMTD1, PCMTD2, PCNP, PCNT, PCNX1, PCNX3, PCOLCE, PCP4L1, PCSK4, PCSK7, PCYOX1, PCYOX1L,
PCYT1A, PDAP1, PDCD10, PDCD11, PDCD2, PDCD2L, PDCD5, PDCD6, PDCD6IP, PDCD7, PDCL, PDCL3, PDE12, PDE1B, PDE3B, PDE4A, PDE4C, PDE6D, PDE7A, PDHA1, PDHB, PDIA3, PDIA4, PDIA5, PDIA6,
PDIK1L, PDK2, PDLIM7, PDP1, PDP2, PDRG1, PDS5A, PDSS1, PDSS2, PDXK, PDXP, PDZD2, PDZD7, PDZD8, PEA15, PEAK1, PEAR1, PEBP1, PECR, PEDS1, PEDS1-UBE2V1, PEF1, PEMT, PEPD, PER1,
PER2, PER3, PES1, PET100, PET117, PEX1, PEX10, PEX11B, PEX11G, PEX12, PEX13, PEX14, PEX2, PEX26, PEX3, PEX7, PFAS, PFDN1, PFDN2, PFDN4, PFDN5, PFDN6, PFKFB2, PFKFB3, PFKFB4,
PFKM, PFN1, PFN2, PFN4, PGAM1, PGAM5, PGAP2, PGAP3, PGAP4, PGAP6, PGBD2, PGBD3, PGBD4, PGD, PGGT1B, PGK1, PGK2, PGLS, PGM2, PGM2L1, PGP, PGRMC2, PHACTR2, PHACTR4, PHAF1,
PHAX, PHB1, PHB2, PHC2, PHC3, PHETA1, PHF1, PHF10, PHF12, PHF13, PHF14, PHF19, PHF20, PHF21A, PHF23, PHF3, PHF5A, PHF7, PHF8, PHIP, PHKA2, PHKG2, PHLDA2, PHLPP1, PHOSPHO1,
PHOSPHO2, PHPT1, PHRF1, PHTF1, PHTF2, PHYH, PHYKPL, PI16, PI4K2A, PI4K2B, PI4KA, PI4KB, PIAS2, PIAS3, PIAS4, PIBF1, PICALM, PICK1, PIDD1, PIERCE1, PIEZO1, PIEZO2, PIGA, PIGC, PIGF,
PIGG, PIGH, PIGL, PIGM, PIGN, PIGO, PIGP, PIGQ, PIGS, PIGT, PIGU, PIGV, PIGW, PIGX, PIGZ, PIH1D1, PIH1D2, PIK3C2A, PIK3C2B, PIK3C3, PIK3CA, PIK3CD, PIK3CG, PIK3IP1, PIK3R1,
PIK3R2, PIK3R3, PIKFYVE, PIM1, PIM3, PIMREG, PIN1, PINK1, PINX1, PIP4K2A, PIP4P1, PIP5K1A, PIP5KL1, PIPOX, PISD, PITHD1, PITPNA, PITPNB, PITRM1, PITX1, PITX2, PIWIL2, PIWIL4, PJA2, PJVK,
PKD2, PKD2L2, PKIB, PKM, PKN1, PKN2, PKN3, PKNOX1, PKP3, PKP4, PLA2G15, PLAG1, PLAGL2, PLBD2, PLCD1, PLCG1, PLCG2, PLCL1, PLCXD1, PLD1, PLD3, PLD6, PLEKHA4, PLEKHA8, PLEKHG4,
PLEKHH2, PLEKHJ1, PLEKHM3, PLGRKT, PLIN2, PLIN3, PLK2, PLK3, PLK4, PLOD3, PLPBP, PLPP6, PLPPR3, PLRG1, PLS3, PLSCR3, PM20D2, PMAIP1, PMEL, PMF1, PMM2, PMPCA, PMS1, PMS2, PNCK,
PNKD, PNKP, PNMT, PNN, PNO1, PNP, PNPLA4, PNPLA6, PNPLA8, PNPO, PNPT1, PNRC2, POC1B, POC5, PODXL2, POFUT1, POFUT2, POFUT3, POGK, POGLUT1, POGLUT2, POGLUT3, POGZ, POLA2, POLD1,
POLD2, POLD3, POLD4, POLDIP2, POLDIP3, POLE2, POLE3, POLE4, POLG, POLG2, POLH, POLI, POLK, POLM, POLN, POLQ, POLR1A, POLR1B, POLR1C, POLR1D, POLR1G, POLR1H, POLR2A, POLR2B, POLR2D,
POLR2F, POLR2H, POLR2I, POLR2J, POLR2J2, POLR2J3, POLR2K, POLR2L, POLR2M, POLR3A, POLR3B, POLR3C, POLR3D, POLR3E, POLR3F, POLR3G, POLR3GL, POLR3H, POLR3K, POLRMT, POM121, POM121C, POMGNT1, POMGNT2, POMT1,
POMT2, POMZP3, PON2, POP1, POP4, POP5, POP7, POR, POT1, POU2F1, POU3F2, POU3F4, POU4F1, PPA1, PPA2, PPAT, PPCS, PPDPF, PPFIA1, PPFIA3, PPFIA4, PPFIBP1, PPHLN1, PPIA, PPIB,
PPID, PPIE, PPIF, PPIG, PPIH, PPIL1, PPIL2, PPIL6, PPIP5K2, PPM1A, PPM1B, PPM1D, PPM1F, PPM1G, PPM1H, PPM1K, PPM1N, PPME1, PPOX, PPP1CA, PPP1CB, PPP1R10, PPP1R11, PPP1R12A, PPP1R12B,
PPP1R12C, PPP1R13B, PPP1R13L, PPP1R15A, PPP1R15B, PPP1R18, PPP1R21, PPP1R27, PPP1R37, PPP1R3B, PPP1R3D, PPP1R3E, PPP1R3F, PPP1R7, PPP1R9B, PPP2CA, PPP2R1A, PPP2R2A, PPP2R2D, PPP2R3B, PPP2R3C, PPP2R5A, PPP2R5B, PPP2R5C, PPP2R5D,
PPP2R5E, PPP3CA, PPP3CB, PPP3CC, PPP3R1, PPP4C, PPP4R1, PPP4R3A, PPP4R3B, PPP5D1P, PPP6R1, PPP6R3, PPRC1, PPT1, PPT2, PPTC7, PPWD1, PQBP1, PRADC1, PRAME, PRC1, PRCC, PRCP, PRDM11, PRDM15,
PRDM2, PRDX1, PRDX2, PRDX4, PRDX5, PRDX6, PREB, PRELID1, PRELID3A, PRELID3B, PREPL, PREX1, PRIM1, PRIM2, PRKAA1, PRKAB1, PRKAB2, PRKACA, PRKACB, PRKAG1, PRKAG2, PRKAR2A, PRKAR2B, PRKCE, PRKCI,
PRKCSH, PRKD2, PRKD3, PRKDC, PRKN, PRKRA, PRKRIP1, PRMT1, PRMT2, PRMT2IP, PRMT3, PRMT5, PRMT7, PRMT9, PROCA1, PROCR, PROKR1, PRORP, PROSER1, PROSER3, PRPF18, PRPF19, PRPF3, PRPF31, PRPF38A,
PRPF38B, PRPF40A, PRPF40B, PRPF6, PRPF8, PRPSAP1, PRPSAP2, PRR11, PRR12, PRR13, PRR14, PRR23B, PRR29, PRR3, PRR36, PRR7, PRRC2A, PRRC2B, PRRC2C, PRRG2, PRRT1, PRSS16, PRSS21, PRSS27, PRSS45P,
PRSS50, PRSS57, PRSS8, PSAT1, PSCA, PSD4, PSEN1, PSKH1, PSMA1, PSMA2, PSMA3, PSMA4, PSMA5, PSMA6, PSMA7, PSMB1, PSMB10, PSMB3, PSMB4, PSMB5, PSMB6, PSMB8, PSMB9, PSMC2, PSMC3,
PSMC3IP, PSMC4, PSMC5, PSMD10, PSMD11, PSMD12, PSMD13, PSMD14, PSMD2, PSMD3, PSMD4, PSMD5, PSMD6, PSMD7, PSMD8, PSMD9, PSME3, PSME3IP1, PSME4, PSMF1, PSMG1, PSMG3, PSMG4, PSPC1, PSRC1,
PSTK, PSTPIP2, PTBP1, PTBP2, PTCD1, PTCD3, PTCH1, PTCH2, PTDSS1, PTDSS2, PTEN, PTGDR2, PTGER4, PTGES3, PTGES3L, PTGR2, PTGR3, PTGS2, PTK2, PTK2B, PTMA, PTOV1, PTP4A1, PTP4A2, PTP4A3,
PTPA, PTPDC1, PTPN1, PTPN11, PTPN12, PTPN18, PTPN2, PTPN4, PTPN9, PTPRA, PTPRS, PTRH1, PTRH2, PTTG1IP, PUDP, PUF60, PUM1, PUM2, PURA, PURB, PURG, PUS1, PUS10, PUS3, PUS7,
PUSL1, PVR, PWP1, PWWP2A, PWWP3A, PXDNL, PXK, PXMP4, PXT1, PXYLP1, PYCR1, PYCR2, PYGL, PYM1, PYURF, QARS1, QDPR, QKI, QNG1, QPCTL, QRICH1, QRSL1, QSER1, QSOX1, QSOX2,
QTGAL, QTRT1, QTRT2, R3HCC1L, R3HDM1, R3HDM2, R3HDM4, RAB10, RAB11A, RAB11B, RAB11FIP1, RAB14, RAB18, RAB1A, RAB1B, RAB21, RAB23, RAB24, RAB27A, RAB29, RAB30, RAB31, RAB33B, RAB35, RAB36,
RAB39A, RAB3A, RAB3D, RAB3GAP1, RAB3GAP2, RAB3IL1, RAB3IP, RAB40B, RAB40C, RAB4A, RAB4B, RAB5B, RAB5C, RAB6A, RAB8A, RAB8B, RABAC1, RABEP1, RABEP2, RABGEF1, RABGGTA, RABIF, RABL3, RAC1, RACGAP1,
RACK1, RAD1, RAD17, RAD18, RAD21, RAD23A, RAD23B, RAD50, RAD51, RAD51AP1, RAD51B, RAD51C, RAD51D, RAD52, RAD54L, RAD9A, RAD9B, RAE1, RAF1, RAG1, RAI1, RAI14, RALA, RALB, RALBP1,
RALGAPA2, RALGAPB, RALGDS, RALGPS1, RALGPS2, RALY, RAMAC, RAN, RANBP1, RANBP10, RANBP2, RANBP3, RANBP6, RANBP9, RANGAP1, RAP1B, RAP1GAP, RAP2B, RAPGEF1, RAPGEF6, RAPH1, RARA, RARS2, RASA1, RASA2,
RASAL2, RASD1, RASEF, RASGRP2, RASGRP3, RASIP1, RASSF1, RASSF4, RASSF5, RASSF7, RASSF8, RB1CC1, RBAK, RBAK-RBAKDN, RBBP4, RBBP5, RBBP6, RBBP8, RBBP8NL, RBIS, RBKS, RBL1, RBL2, RBM10, RBM12,
RBM12B, RBM14, RBM15, RBM15B, RBM17, RBM18, RBM19, RBM23, RBM26, RBM27, RBM28, RBM3, RBM33, RBM34, RBM39, RBM4, RBM42, RBM43, RBM45, RBM48, RBM4B, RBM7, RBM8A, RBMS3, RBMX,
RBMX2, RBSN, RBX1, RC3H1, RC3H2, RCAN1, RCBTB1, RCBTB2, RCC1, RCC1L, RCCD1, RCE1, RCHY1, RCL1, RCN1, RCN2, RCOR1, RCOR3, RDH10, RDH11, RDH13, RDH14, RDM1, RECQL, RECQL5,
REEP3, REEP4, REEP6, RELB, RELCH, RELL2, RELN, RELT, REPIN1, RER1, RERE, RESF1, RETN, RETREG2, RETREG3, REV1, REV3L, REX1BD, REXO2, REXO4, REXO5, RFC1, RFC2, RFC4, RFC5,
RFESD, RFLNA, RFNG, RFT1, RFWD3, RFX1, RFX2, RFX3, RFX7, RFXANK, RGL1, RGL2, RGMB, RGP1, RGS10, RGS14, RGS16, RGS19, RGS2, RGS5, RGS9, RGS9BP, RHBDD1, RHBDD2, RHBDD3,
RHCE, RHEB, RHNO1, RHOA, RHOB, RHOF, RHOG, RHOH, RHOQ, RHOT1, RHPN1, RIBC1, RIBC2, RIC1, RIC8A, RICTOR, RIDA, RIF1, RIIAD1, RILPL1, RIMKLA, RIMOC1, RING1, RINT1, RIOK1
